PMC8554124-DataSheet2.XLSX-34-RFX3_RFX3
Homo sapiens, Harmonizome dataset Rummagene Transcription Factor Associations 2026

Study: PMC8554124
Set type: transcription factor
Association: gene-transcription factor associations from automated text-mining of biomedical literature
Measurement: association by text-mining

Genes (645):
ABCA6, ABCA9, ABHD2, ACSBG1, ACTB, ACTG1, ADAM10, ADAMTS14, ADAMTSL3, ADD1, ADGRB3, ADGRL3, ADIPOR2, ADSS2, AEBP2, AGO2, AGPAT4, AGTPBP1, AKT3, ALCAM, ALDH3A2, AMER2, ANAPC16, ANAPC5, ANK2,
ANK3, ANKRD18A, ANKUB1, ANO4, APLP1, APOD, APOE, APOLD1, APOO, APP, ARAP2, ARFGEF3, ARGLU1, ARHGAP17, ARHGAP22, ARHGAP23, ARID1B, ARID4B, ARL17B, ARL6IP5, ARMH4, ARPP21, ARRB1, ASH1L, ASPA,
ASTN2, ATG4C, ATP1B1, ATP2B1, ATP8A1, ATXN1, AUTS2, B2M, BAIAP2L2, BBS2, BBS9, BBX, BCAS1, BCAS3, BCAT1, BCL2, BCL2L1, BCL2L14, BIN1, BOK, C10orf90, C1orf122, CA2, CAB39L, CADM1,
CADM2, CALM1, CAMK2D, CAMKMT, CBR1, CCP110, CD46, CD81, CD82, CD9, CDH12, CDH13, CDH20, CDH8, CDK17, CDK19, CDKAL1, CDKL1, CEP128, CEP170, CERCAM, CERS4, CHD7, CHD9, CIRBP,
CKB, CLASP1, CLASP2, CLDND1, CLIC4, CLIP2, CLIP4, CLMN, CMTM5, CNDP1, CNOT2, CNP, CNTNAP4, COBL, COL18A1, COL19A1, COL4A5, COL9A2, COL9A3, CORO2B, CPEB2, CPEB3, CPM, CPOX, CPQ,
CREB5, CREBBP, CREBRF, CRYAB, CSMD1, CSRP1, CST3, CTNNA1, CTNNA2, CTNND2, CUX1, CYP7B1, DCC, DDX24, DDX5, DENND1A, DENND5A, DEPTOR, DGKB, DIP2B, DIP2C, DISC1, DNAJB1, DNAJB2, DNM3,
DOCK5, DPP10, DPYD, DPYSL5, DSCAML1, DST, DUSP16, DYNLL1, DYRK1A, EDIL3, EEF1A1, EEIG1, EFHD1, EFR3B, EHBP1, EID1, EIF1, ELF2, ELMO1, EMC10, EML2, ENDOD1, ENO4, ENOSF1, ENOX1,
EPB41L2, EPHB2, EPN2, ERBB3, ERBB4, ERBIN, ERMN, EXOC6B, FAM13C, FAM171A1, FANCC, FBXO32, FCHSD2, FDFT1, FEZ1, FGFR2, FHIT, FIS1, FKBP5, FMNL2, FNBP1, FOLH1, FRMD4B, FRYL, FTH1,
FTL, FTO, FUT9, FXR1, GAB1, GALNT13, GAPDH, GAS7, GATAD1, GDAP1, GFAP, GLDN, GLUL, GNAS, GPHN, GPM6B, GPR37, GRAMD2B, GREB1L, GREM1, GRIA2, GRIA4, GRID2, GRM3, GSN,
GULP1, H3-3B, HAPLN2, HDAC9, HECW2, HEPACAM, HEPN1, HERC4, HHIP, HIBCH, HIP1R, HMGB1, HMGN1, HNRNPA2B1, HNRNPDL, HNRNPU, HS3ST5, HSP90AA1, HSPA2, HSPA5, HSPB1, HSPH1, IFIT3, IGF1R, INF2,
INO80D, INSR, IRAK2, IRS2, ITFG1, ITGA2, ITM2A, ITM2B, ITPKB, ITPR1, JADE2, JAKMIP2, JAKMIP3, JAM3, JMJD1C, KANSL1, KANSL1L, KATNIP, KAZN, KCNH8, KCNIP3, KCNIP4, KCNJ10, KCNMB4, KCTD8,
KDM4C, KIF5C, KIF6, KIRREL3, KLF9, KLHL24, KLHL3, KLHL32, KLHL4, KLK6, KMT2C, L3MBTL4, LAMA2, LAMP1, LANCL1, LDB3, LDLRAD3, LDLRAD4, LENG8, LGR4, LIFR, LIMA1, LINGO1, LPAR1, LPGAT1,
LPP, LRIG1, LRP1B, LRP2, LRP4, LRP6, LRRC1, LRRC4C, LRRFIP2, LRRN1, LRRTM3, LRRTM4, LSAMP, LSS, LTBP1, MACROD2, MAG, MAGI2, MAL, MAML2, MAML3, MAN2A1, MAN2A2, MAP2K4, MAP4K5,
MAPT, MARCKSL1, MBNL1, MBP, MCAM, MED13, MEGF10, MFF, MIB1, MICAL3, MKLN1, MOG, MPDZ, MPHOSPH8, MRPS6, MT-ATP6, MT-CO2, MT-CO3, MT-CYB, MT-ND1, MT-ND2, MT-ND3, MT-ND4, MT-ND5, MTDH,
MTMR7, MVB12B, MYO5A, MYO9B, MYRF, MYRIP, NAALADL2, NALCN, NAPEPLD, NAV2, NBEA, NCAM1, NCAM2, NCKAP5, NCOA7, NDUFAF6, NECAB1, NEGR1, NENF, NFIA, NFIB, NFKB1, NFKBIZ, NKAIN2, NKX6-2,
NLGN1, NPC1, NRDC, NRXN3, NSD3, NSMCE2, NT5DC1, NTM, NUFIP2, OLIG1, OMG, OPALIN, OSTF1, P3H2, PACS2, PALM2AKAP2, PAPOLA, PCDH9, PCGF5, PCP4, PCSK6, PDCD7, PDE10A, PDE4B, PDE5A,
PDE8A, PDK4, PDS5A, PDS5B, PEBP1, PEX5L, PHACTR1, PHF21A, PHLDB1, PHLPP1, PIAS1, PIEZO2, PIGC, PIGH, PIK3C2B, PIP4K2A, PLA2G4C, PLCG2, PLCL1, PLEKHB1, PLEKHG3, PLEKHH1, PLLP, PLP1, PLPP4,
PLPPR1, PMP22, PNN, POLR2F, PPFIA2, PPM1H, PPM1K, PPP1R14A, PPP1R9A, PPP2R2B, PPP2R3A, PRKCA, PRKCE, PRKCQ, PRKD1, PRKN, PRKX, PRMT2, PRRC2C, PSAP, PSD3, PTGES3, PTK2, PTMA, PTN,
PTPDC1, PTPRJ, PTPRK, QKI, RAB11A, RAB30, RALGAPA2, RANGAP1, RAP1GDS1, RAPGEF3, RASA1, RASGEF1B, RASGRF1, RASGRP3, RBPJ, RELN, RETREG1, RGCC, RHOBTB1, RHOBTB3, RHOU, RIMS2, RNASE1, RNF130, RNF217,
RNF220, RNH1, ROBO2, ROR1, RPL10, RPL11, RPL13, RPL14, RPL15, RPL19, RPL29, RPL30, RPL32, RPS15, RPS19, RPS23, RPS4X, RPS6KA5, RPS9, RSRP1, RTN1, RUFY3, S100B, SASH1, SCARB2,
SCD, SCD5, SECISBP2L, SELENOP, SELENOW, SEM1, SEMA3B, SEMA3C, SEMA4B, SEMA4D, SEMA6D, SERF2, SERINC1, SERINC5, SFMBT2, SGIP1, SGK1, SGK3, SH3KBP1, SIK3, SIPA1L1, SIPA1L3, SLAIN1, SLC12A2, SLC22A23,
SLC26A3, SLC27A6, SLC30A10, SLC31A2, SLC35E3, SLC39A11, SLC44A1, SLC48A1, SLC5A11, SLC6A15, SLC7A14, SLCO1A2, SLCO3A1, SLIT2, SMYD3, SNRNP70, SNX24, SOBP, SON, SORBS1, SORCS2, SORL1, SORT1, SPATA22, SPINT2,
SPOCK3, SREBF1, SRP14, SRSF5, SRSF7, SSBP2, SSH2, ST3GAL5, ST3GAL6, ST6GALNAC3, STAG1, STIP1, STRN, SUMF1, SVEP1, SYNJ2, SYT11, TAF1D, TANC1, TBC1D5, TCF12, TCF4, TCF7L2, TCP11L2, TF,
TIAM1, TIAM2, TJP1, TLE4, TMCC2, TMEM117, TMEM125, TMEM132C, TMEM144, TMEM63A, TMSB4X, TMTC2, TNRC6B, TOX3, TP53TG5, TPD52, TPT1, TRIM13, TRIM2, TRIM9, TSC22D4, TSEN15, TSLIG1, TTLL7, TUBA1A,
TUBB4A, TULP4, TUT4, TXNIP, UBB, UBC, UBE2D3, UBE2R2, UBE4B, UHRF2, UMAD1, UNC5B, USP31, USP32, USP34, USP47, UTP23, VTI1A, VWA1, WDFY3, WSB1, WWOX, XPO1, XYLT1, YPEL2,
YWHAQ, ZBTB16, ZBTB20, ZCCHC2, ZCCHC7, ZDHHC11B, ZDHHC20, ZEB2, ZER1, ZFAND3, ZFYVE16, ZKSCAN1, ZMYND8, ZNF302, ZNF483, ZNF521, ZNF536, ZNF565, ZNF652, ZSWIM6
